GO term: negative regulation of miRNA transcription
Species: Gallus gallus
Database: Gene Ontology annotations
Description: Any process that stops, prevents or reduces the frequency, rate or extent of microRNA (miRNA) gene transcription.
Identifier: GO:1902894
Synonyms: down regulation of pri-miRNA transcription from RNA polymerase II promoter; down-regulation of pri-miRNA transcription from RNA polymerase II promoter; downregulation of pri-miRNA transcription from RNA polymerase II promoter; negative regulation of microRNA gene transcription; negative regulation of miRNA gene transcription; negative regulation of pri-miRNA transcription by RNA polymerase II
Parent terms: is a negative regulation of DNA-templated transcription; is a regulation of miRNA transcription; is a negative regulation of miRNA metabolic process
Regulates: negatively regulates miRNA transcription
Aspect: biological process
Evidence codes: IEA electronic annotation

Genes annotated directly: involved in, IEA (14):
- REST (RE1 silencing transcription factor)
- TWIST1 (twist family bHLH transcription factor 1)
- NFATC3 (nuclear factor of activated T-cells 3)
- YY2 (YY2 transcription factor)
- PPARA (peroxisome proliferator activated receptor alpha)
- ESR1 (estrogen receptor 1)
- BMP4 (bone morphogenetic protein 4)
- HIF1A (hypoxia inducible factor 1 alpha subunit)
- SOX9 (SRY-box 9)
- NFIB (nuclear factor I B)
- RARA (retinoic acid receptor alpha)
- SRF (serum response factor)
- NCOR2 (nuclear receptor corepressor 2)
- NCOR1 (nuclear receptor corepressor 1)
